Compound: WAY-302718
Species: Homo sapiens
Database: Probes & Drugs

Targets (9):
- NPSR1 (neuropeptide S receptor 1): biochemical pActivity 4.6
- ALDH1A1 (aldehyde dehydrogenase 1 family member A1): biochemical pActivity 4.9
- KDM4E (lysine demethylase 4E): biochemical pActivity 4.65
- HSP90AA1 (heat shock protein 90 alpha family class A member 1): biochemical pActivity 5.83
- KMT2A (lysine methyltransferase 2A): biochemical pActivity 5.0
- MEN1 (menin 1): biochemical pActivity 5.0
- PF3D7_1443900: biochemical pActivity 5.8
- RORC (RAR related orphan receptor C): biochemical pActivity 6.35
- CAWG_05553: cellular pActivity 5.53
